Set: increased bone mineral density
Species: Homo sapiens
Database: Harmonizome dataset GWASdb SNP-Phenotype Associations
Description: increase in the quatitative measurment value of mineral content of bone; BMD is used as an indicator of bone strength used as a measure of structural strength and screen for osteoporosis; bone mineral density is the ratio of bone mineral content to bone size (Mammalian Phenotype Ontology, MP_0000062)
Link: http://jjwanglab.org/gwasdb/gwasdb2/gwasdb2/go_trait/HP:0011001
Set type: phenotype
Association: gene-phenotype associations by manual GWAS curation
Measurement: genetic association by data aggregation from genome-wide association and other genetic association studies

Genes (365):
HLA-DRA, IL23R, STAT4, TSBP1, LPP, ATG16L1, NOTCH4, TNXB, BLTP1, OTUD3, ATXN2, ITGAM, HLA-DPA1, ERBB3, BAG6, TAP2, MCCD1, CARINH, HLA-F-AS1, EHMT2, CLEC16A, HLA-DMB, C2, NAA25, CD58,
NKX2-3, ETS1, CTSH, HLA-DQA2, HLA-DQB2, HLA-DRB4, IL13, EVI5, TAGAP, ZGPAT, CFB, TRAF1, TNFRSF1A, TNFSF14, AHI1, TNPO3, LACC1, BTNL2, PUS10, TNIP1, HLA-DQA1, TNFAIP3, GSDMB, CEP43, MST1,
MMEL1, BACH2, GLIS3, ANKRD55, CD86, SIRPG, IL2RA, HLA-DMA, CCR6, CD69, IFIH1, PRKD2, CYP24A1, METTL1, CDSN, PSORS1C1, POU5F1, CTLA4, CBLB, STAT3, SP140, PTPN2, TNFSF15, TCF19, SLC30A7,
KIF1B, BANK1, RNF5, BRD2, NCOA5, SPRED2, PPT2, CDKAL1, ZMIZ1, STAT2, LOC100506459, ITLN1, JAZF1, INAVA, ATXN2L, AGAP2, HORMAD2, SBNO2, DHX16, ICOSLG, AGER, TIMMDC1, MALT1, CD247, CD6,
IGF2, PHRF1, DKKL1, MAPK1, ZNF767P, SKAP2, ICOS, RNASEL, HLA-DPB1, PXK, PLEK, PVT1, ARHGAP31, CD40, CLECL1, CD226, SPATA2, MPV17L2, MERTK, C6orf15, ADAD1, SLC15A2, UBASH3A, BATF, CIMAP1B,
IL7R, CTNNA3, MLANA, ZFP90, LOC100506047, SLC44A4, IL17REL, MACIR, FAM107A, HLA-F, RPS6KB1, KCNMA1, ZBTB46, MANBA, SOX5, PRRC2A, HSPA1L, WHR1, MGAT5, EPS15L1, SKIC2, HCG22, HACE1, PRKRA, SPEF2,
LOC100294145, NELFE, SAE1, AK5, SUMF1, MSH5, MPHOSPH9, MYNN, SNHG28, TMEM39A, CLSTN2, SYK, GRB10, ARHGEF10, GPC5, PVR, ZNF433, KIF21B, VAV2, TRIM31, KANK1, MUCL3, LINC01551, ASAP1, PDZRN4,
CSMD1, LEKR1, NDFIP1, DNAJB11, RAPGEF5, RPL5, RREB1, RELN, FCRL3, NRXN1, MOG, C1GALT1, ALPK2, TRIM2, EGFL6, CHST12, PLCL2, NLRP11, CARMIL1, SLC24A3, TIAM1, TOGARAM2, TLL1, PCSK5, YWHAG,
MET, AXDND1, OPCML, TG, KPNB1, IL12A, LOC100506023, NCKAP5, GPR75-ASB3, SAMD12, VTI1A, POPDC3, POU2F3, FHIT, DDX39B, IMMP2L, HSDL1, ETV6, CDH18, PCDH7, DYSF, DIPK1A, ELMO1, ERBB4, PHACTR2,
HS6ST3, TRIM10, HDAC9, SDCBP2, NXN, TBC1D4, CLDN14, RNF213, PARD3B, TNKS, SMAD3, EFNA5, APBB1IP, MCTP2, CNDP2, GRM7, DGKQ, DPPA2, PKIA, HEMK1, RBMS3, CCHCR1, MAML3, GATC, CYFIP1,
NKAIN2, ALDH1A2, EVA1A, HSD17B2, CD300A, ZNF423, NSD1, CASK, COL27A1, SLIT3, NPHS2, DENND1A, ERG, TGFBR3, LRRC4C, PSORS1C2, ANKRD26P3, GRIK1, NRG1, GALNT17, CTNND2, STX8, E2F5, MAGEB10, TNP2,
RBFOX1, TRAPPC9, ST6GALNAC3, LOC388210, CACNA2D1, CPVL, MUC22, PTCHD1-AS, CPE, KSR2, ARHGEF12, CADM2, MUC21, SYN3, ZBTB20, CRACD, CPNE4, AACS, RIN2, BABAM2, ARHGEF3, TRIM26, ASB3, APOM, DNAAF4,
A2ML1, PLXNA2, CNTN6, ROBO2, OSBP2, NCF4, IL6, EPHA6, SFSWAP, LOC158435, RPS6KA1, ARHGAP17, PPP3CA, ZFP69, IL7, RAB3B, HNRNPLL, RRP1B, ALK, ARMC9, GFI1, AGBL1, KDM4C, TSPAN16, IRAK2,
GRIK4, GIMAP1-GIMAP5, DSCAML1, NOL10, TENM4, CENPM, AGPAT1, CHODL, RSPO2, NPAS3, C1QB, SUSD3, DOCK2, SORBS2, CADPS2, FBXO32, USP8, HPGDS, DNM3, LRRK1, UNC5B, PTGER3, CTNNA2, ICAM3, PDZD2,
CDH11, TTYH2, IL12RB2, HAPLN1, COL25A1, PAK5, TAFA1, MXD1, HDGFL3, DIAPH1, CYB5B, LOC440600, KLRB1, DSCAM, STK39
